Gene set: Lymphocytic colitis
Species: Homo sapiens
Database: Enrichr library Rare Diseases AutoRIF ARCHS4 Predictions
Set type: genes associated with a disease
Resource: https://amp.pharm.mssm.edu/geneshot/

Genes (200):
PLEKHO1, THEMIS2, MX1, EPSTI1, LRRC25, NFKB2, PPM1M, GBP2, EMILIN2, GPR84, MX2, LILRB3, SH3BP1, FGR, EHD1, TRAF1, CYTH1, RELB, LILRB1, LCP1, PRKCD, LILRA6, DOK3, OASL, CYTH4,
AKNA, NCF4, AP5B1, HLA-E, SUSD6, IL6R, CD48, GRN, MYD88, CMPK2, TYROBP, SIGLEC1, VAV1, OSCAR, HELZ2, CYBA, STX11, GPSM3, NADK, TLR2, TNFAIP8, CD274, HLA-DRB1, LILRB2, MYO9B,
PARP14, AOAH, ICAM1, NCKAP1L, ELL, NFAM1, TFEB, TYMP, SQOR, IFNGR2, TNIP1, TNFRSF14, SOCS1, HCK, TCIRG1, ELF4, NCF1, WIPF1, SELPLG, IRF5, PTK2B, ALOX5, LITAF, VSIR, ITGAX,
LILRB4, SLAMF7, OAS2, IRF7, CD4, PARP10, CASP5, CORO1A, ARRB2, SECTM1, ZC3H12A, IRF1, MAN2B1, NFKBIE, CSK, IFIT3, PIK3CD, CTSZ, PIK3AP1, MOB3A, CCR1, SLC15A3, ARHGAP45, IRF9, TGFB1,
ZNFX1, IL10RA, HLA-C, GPR132, AMPD3, NINJ1, PIM3, ADA2, TAP1, STK40, TMEM127, EHBP1L1, MYO1G, TLR8, FMNL1, CSF2RB, HCLS1, PPP1R18, OAS1, WAS, SIGLEC9, CD68, TRIM22, TNFRSF1B, C3AR1,
PLAUR, ARHGAP30, PARP12, PLEKHO2, EFHD2, GMIP, ADGRE5, PLCB2, STAT6, CD40, PTPN6, ISG20, NLRC5, DOCK2, C5AR1, ACSL1, ADGRE2, CCR5, MPEG1, ADORA2A, PILRA, CTSS, PIK3R5, DTX3L, HK3,
LSP1, MYO1F, TNFAIP2, CD53, NOD2, ARAP1, APOBR, CDC42SE1, SBNO2, LCP2, FCGRT, BCL3, ARHGAP25, SPI1, IL17RA, UNC93B1, RASSF5, NCF1C, LGALS9, CLEC4E, LAPTM5, TRIM25, RIN3, NFKB1, LYN,
GRAMD1A, VASP, NCF2, SMAP2, HLA-B, TICAM1, RHOG, AQP9, RUNX3, IL4R, SLC43A2, RPS6KA1, ARHGAP4, ADAM8, PTAFR, STXBP2, EVI2B, ARHGAP27, RNF19B, DHX58, OGFR, GRK2, HLA-A, MGAT1, NCF1B
